Organism: Mus musculus
Source: Enrichr library TargetScan microRNA 2017
Set type: predicted targets of a microRNA
Resource: http://www.targetscan.org/

Genes (1579):
Gpr26 Irf2bp2 C18ORF25 Pcmtd1 Gorab FAM133A Dgkb Thsd4 Zim3 Nudcd1 Bmpr2 Mmab Gab1 Oas3 Slc35f5 Far1 Shisa9 Cops2 Trak1 Lman2l Ndfip2 Cnot6 Nipsnap3a Cpne5 Sox6
Rbks Taok1 Fgfr1op2 Cadm1 Phlpp1 Tardbp Erich3 Zfp664 Ptgs1 Kcnma1 Mmp16 Cnnm4 Sytl5 Mkln1 Mbd1 Ino80d Api5 Abi3bp Exoc5 Celf1 Tnfaip1 Dapk2 Snx16 Ppef1 Slc31a1
Cstf2t Ube2ql1 Fbxo32 Vapa Trps1 Ptprz1 Pds5b Ppp3r1 Itpr1 Fam221b Prdx2 Hjv Abi1 Tapbp Tfap2a Hace1 Map2 Slc16a14 Ywhag PAAF1 Hgf Dpy19l1 ZNF248 PCDH11Y Dhrs4
Psma1 Ppp1r1a Nf1 Hecw1 Kmt5b Dpp8 Slc25a53 Wnt5a Hnf4a Heatr5b Zdhhc21 Ubfd1 Irak3 Slc12a6 Igf2bp1 Macc1 Flg2 Itgb8 Dach1 SLCO1B3 Uhmk1 Taldo1 Klhdc7b Pi15 Ube2l3
Camk4 Slc24a4 Pgr Ildr2 Tut4 Glyat Gdpd1 Eif4e Phactr2 Xk KIAA0040 Kctd12 Gtpbp2 Atp2b3 KIAA0355 Vsir SRSF8 Ssh2 Bdnf Twsg1 Lyrm2 H6pd Stau1 Nkain2 Gna12
Ankrd1 Rev1 Oip5 Ube2i Foxi1 Asxl2 Efna5 Ell2 Clic4 Notch2 Nudt12 Akap6 Uty Tspan12 Impact Rabl3 Sh2b3 Sec22a Ier5l Kdm5b Pdk2 Zfp629 Strap Elmo2 Stx3
Zfp74 Frem1 Cdk17 Mamld1 Podxl Col12a1 Mid2 Ccn4 Fam131a Cnr1 Kctd9 Sema6d Samd12 Grip1 Mocs1 Cbfb Yipf6 Prdm15 LTO1 Slitrk5 Rsrc2 Fbn1 Gemin8 Setd7 Pi4k2b
Ppp1r11 Actr10 Appl1 Vash1 Lrrc19 Ube3a Tia1 Serpinf2 Rora Tmem242 SNHG28 Kcnj14 C14ORF166 Wdr89 Mctp2 Fbxl7 C11ORF87 Baz1b Myef2 Sulf1 Cd47 Mki67 Ccnt2 Serp1 Sptlc1
Pold3 Usp1 Lrp8 Mboat2 Olfm4 Slc39a7 Stag3 ZNF671 Ranbp2 Map7 Pradc1 C8ORF4 PNLIPRP3 Npr3 Slc7a6os DHRS4L2 Zfp704 Agbl3 Micu3 Fam135b KIAA1324 Sdr16c5 Kctd6 Pten Oprm1
Ankrd13c Slc25a42 Lrrc58 Bzw1 Pik3c2a Lmbr1 Igf2 Wdr44 Fxr1 Spryd7 Dixdc1 Edrf1 Flrt2 Cycs 6430548M08Rik Pgap1 Ern1 Msh2 Fgf7 Unc5d Gfpt1 Rnd3 Taf4b Trp53i11 Lpl
Tmprss11e Cacna1c Zc4h2 Tab1 Grm3 Mipol1 Astn1 Tmem33 Fam219b Mfsd1 Slc30a4 Mrtfb Rab27b Ubr5 Psmb11 Ypel5 Kat2b Wnt2 Rnf115 Aqp4 Cdc50a Pdp2 Nmt2 Gmfb Stmn1
Anp32e Dmgdh Naa16 Sbk1 Sec14l5 Abcf2 Retreg1 Ormdl1 Cybrd1 Kcnn3 Asap2 Parp11 Dnai2 Fzd2 Rspo2 Dnajc18 Dcp1b Glcci1 C1ORF226 Ecm2 Cep135 Fndc3a Ermap Clock Dnaja2
Fibin Vcpip1 Pank1 Kansl1 Tmem268 Man2a1 Marcksl1 Erg Pou2f1 Zfp367 Mpc1 Ssr3 Zc3h12b C5ORF30 Mbd5 CBWD2 C1ORF56 Zfp24 Serpina5 Rtl9 Cep41 Klhl28 Elk4 Ppif C21ORF91
Spock1 Fsd1l Rtl4 Manf Scamp1 St6galnac3 Arl8b C8ORF74 Eif3a Ccdc6 Pot1a Prg4 Mtr Sufu Hspa2 Pola1 Nudt10 Slc2a13 Hnrnph3 Fgd4 Ccpg1 Stk4 Gpm6b Ubl4a LINC00598
Lonrf2 Upp2 Uchl5 Neurod1 Scn2a Sptbn1 Sp4 Spcs2 Reep1 Chrm2 Rprd1a Gprc5b Etnppl Ndel1 Tshz2 Sgsm1 Ankrd33 Arl5b Opn4 Fkbp1a Zc2hc1a Ptcd1 Man1b1 Rnf170 Tmem185b
Spata4 KRTAP9-2 Sfrp1 Eri1 Pdlim5 Rhobtb3 Fmo2 Sf3b3 Hnrnpa0 Vps13b Hnrnph1 Lratd1 Aebp2 Vbp1 Sepsecs Kif2a Dhrs9 Ephx4 Dcbld2 Slc35e2 Ythdf2 St3gal1 Timcc Gpr137c Rc3h1
Alkal1 AW554918 Six4 Supt7l Clvs1 Myt1l Cpne3 Itpripl2 Fbxl3 Ikbkb Ghsr Tmem45a Gpm6a Cdk6 Tspyl5 Nsun3 Tollip Cldn1 Fpgt NOTCH2NL Wdr33 Cep57l1 Dkk2 Stk38l Mesd
Med14 Stx12 Tmed10 Pacsin2 ARPC4-TTLL3 Insr Il18bp Xrn1 Adcyap1 Syt1 Apool Tcf12 Elp5 Armc8 Dct Gskip Bag5 Aoc1 Jph1 Hint3 Ahr Adat2 Il16 Slc16a12 Spcs3
Svop Abtb3 Clcn4 Slitrk3 Usp9x Gpc6 Ptchd4 Qki Grb2 Eed Mro Zdhhc15 Msmo1 Chm Scn9a Mme Ddx3y Mob4 Pogz Metap2 Kif3c Syncrip Plxna4 Pdzd11 Slc49a4
Opn5 Plagl1 Satb2 Diaph2 Dennd5b ZNF324B Vps13c Frem2 Eps15 Ubn1 Sec22c Magi3 Mfsd2a Slc40a1 Prr27 E2f2 Ube2d4 Tspan13 Sdhd Cdkl4 Elovl5 Otud4 Shisal1 Dmpk Cngb1
Hadhb Dnaaf5 Ing3 St6gal2 Fam81a Mon2 Epha5 Trappc11 Dnhd1 Mrps35 Ptpn9 Kcnk10 Serpina7 Spin4 Nt5e Grpr Prkab2 Epha4 Mmrn2 C3ORF79 C1ORF21 Etnk1 Synj2bp Crb1 Exosc2
Golga3 Slc16a1 Pfas Cbl Tlcd5 Sfxn1 Mob3b Lhfpl2 Ap3m2 Ppp1r12b Slc1a3 Asb7 Pafah1b1 Setdb2 Crym Gramd2a Gzf1 Mettl8 KRTAP4-4 Son Cpne8 Fhl5 Tmed2 Evi5l Plag1
Crispld1 Hmgcr C4ORF46 Nkx2-2 Trafd1 Acvr1c Slc35a1 Vdr Ppp1r2 Zbtb9 Txndc16 Lamtor3 Manea Pappa2 Ubn2 Nexmif Prickle1 Fam91a1 Mtf2 Rchy1 Foxo4 Asb10 Shisa5 Nfasc Strbp
Selenot Rpp30 She Cpox SCD5 Tns1 Zfp879 Pard6b Bhlhe22 Dsc2 Fbxl18 Pbx1 Parp1 Rims3 Sptssb Nip7 Phldb2 Pcdhb14 Chml Htr7 EIF2S3 Bcl11a Tbx22 CBWD3 Rps6ka5
Nudcd3 Gdap1 Ctnna3 C22ORF39 Kdm5a Lpgat1 T Bcr Scarb2 Ereg ZNF648 Ptp4a1 C1qtnf7 Irak4 Rlim C4ORF48 Hbs1l Tmem41a Chst11 Nxt2 B4galt6 Foxo3 Ano3 Strn3 Brip1
Prss16 Rybp Ndrg3 Ints3 Luc7l2 Tmem43 Usp31 Rnf144b Trim44 Rbm33 C14ORF119 Eya4 Svip Tm7sf3 Actn2 Atp1b4 Rhbdl3 Prmt6 Arid1a Stpg2 Samd5 Srek1ip1 Msi2 Gopc Ptpro
Slc12a7 Wrnip1 Dsel Uba6 Herpud2 Phf14 Armc1 Clip3 Trdmt1 Specc1l Vta1 Marchf5 Hectd4 Plagl2 Mgrn1 Rab23 Med21 Rtp1 Kdm7a Mtmr12 Rgs20 Ccdc186 Stoml3 R3hcc1l Pou2af1
Asb14 Ifnlr1 Ints14 Dlgap2 Myo6 Zcchc24 Ube2o Dph6 Zc3h7b Ndufaf6 Tmem207 Chn2 Hook1 Tmcc1 Zfp706 Lrp2bp Pura Cyb561 Ccsap Tmtc3 Alox15 Ppm1a Zfp689 Aff2 Matn2
Tbc1d30 Stxbp5l CBWD5 Nedd9 Gk Tigit Psmg2 Slmap Styx Ermp1 Col5a2 Alg10 Mtm1 Pex19 Vamp3 Vamp7 Ccdc88a Bdp1 Tmem41b Bms1 Tex101 Zbtb21 Mecp2 Nek9 Psapl1
Sfmbt2 Rnmt Snrnp200 Pus7l Pla2g4d Mdfic Vps39 Extl3 Arpp19 Tmem163 Adgrl1 Pld1 Smc5 Meioc Sema3a Ptprt C2ORF88 Cep19 N4bp2 Caprin2 Cald1 Abca1 Vapb Bend4 Tpm4
Pcdh17 Tmem237 Sertad2 C1rl Scaf11 Fam149a Nptn ZNF449 Atp11a Wnt10a Rab3ip Elf3 Mrpl19 Osbpl1a Cngb3 Eeig2 Cdc25a Smim12 Rab17 Slc9a2 Fam133b Gria2 Selenoi Chd5 FCGR3B
C17ORF75 Cdh19 Repin1 Gpat3 Ipo7 Pdk4 Tyw5 Cltrn Pdgfb Glg1 Sestd1 Crot Hsbp1 Nrep Wasf2 Prkar1a Kcmf1 Capza1 SLC35E2B Mob1b Slc11a2 Cadps2 Hmga2 Atp13a3 C1ORF116
Nrip1 BTN2A1 Duox1 Dnajc21 Dcaf10 Tor1aip2 Slc5a12 Galnt17 C3ORF38 Tmx4 Ctss Runx2 Ccdc148 2510039O18Rik Fbxo6 Tnc Tent5c SSX2 Ankfn1 Commd6 Muc15 Ammecr1 Fam216b Abhd17c Tmc1
Slc7a2 Brms1l Zyg11b Sgk2 Rgs6 Ntrk2 Slc13a5 Sgcd Atp11c Suco Actrt2 Themis Mlf2 Krtap5-2 Clec5a Psmb2 Bcl10 Syngr1 Robo2 Btg1 Sp3 Tmem47 Dhx9 Socs5 Amer3
Kif3a Msn Prpf4b Get1 Lemd3 Pde4d Trim36 Kras Gtf2b Rab9b Ttc39b Camta1 Xpr1 Lamp5 Il22ra2 Prlr Gria1 Strn Setbp1 Kcnq3 Srd5a2 Rhpn2 Rasl10b Gucy2c Rassf8
DHRS4L1 Pex5 Or13a1 Mmd Onecut2 Adgrg2 Cpt1a Mmp2 Slc7a14 Ptchd1 Rufy2 Paqr5 Slc17a4 Ube3b Gdap2 Raph1 Commd2 Elavl2 Smoc1 Zng1 Sting1 Ankrd22 Zfp655 Mad2l1 Cav2
Snx24 Grin2d Zfp3 Spry4 Olfm3 Ttc14 Usp6nl St7l Elovl2 Dcc Gcnt1 Fam76b Lamp3 Pcsk2 Trmt1l Nhs Slc5a3 Tmed5 Wdfy1 Ncan Aga Bend6 Mtcl3 C11ORF57 Uvssa
Pde11a Spry3 Pcdhb4 U2af1 Slc6a14 Tbx5 Lrat Phf12 Hfe Naa30 Rflnb Chd9 Sertm1 Ece1 Gpr17 Slc39a14 Jrkl Sorl1 Hnf4g Zfhx4 Rrp7a Ankrd50 Ptger3 Rreb1 Arfip2
Galr1 Ap3m1 Cybb Cd44 Npy2r Mmp24 Arl14ep D130043K22Rik KIAA1324L Opa1 Zdhhc3 Map4 Trim71 Fgd6 Glrx3 Kmt2a C16ORF72 Rcan2 Magef1 Mtmr4 Appbp2 Csnk1a1 Erbb4 Gabrg3 Clk4
Cep350 Nudt19 Slc25a36 Smpdl3a F2rl1 Rap1b Usb1 Dcp2 Nkx3-1 Thoc1 Rgs17 Klf3 Gatad2b B3galnt1 Sdha Ldlrad4 Ddx39a Ghr Cdon Peg3 Cd109 Rab11fip1 Aldh3b1 Noc3l Mroh6
Cadm2 Simc1 Atrnl1 Yaf2 Ptgfr Nup210 Immp2l Stk32a Usp46 Pclo Iqsec3 Mcur1 Meak7 Naa50 Marchf6 Pak1ip1 Ltn1 Zfp2 Phf20l1 Prom1 Mzt1 Cenpu Tars3 Cmc4 Vip
Ahcyl2 Apba1 Ttll3 Ttc33 Mageb2 Tmem181a Kcns1 Bnip3 Slc2a3 Tcaim Grm5 Jchain Fbxw2 Fbxo45 TMEM183B Thap11 Efhd2 Ppil6 Golm2 Akna Cd79a Mpp3 Tmem229a Psd2 Gucd1
Shc4 Zfp609 B3gat1 Chd7 Tmed7 Atp6v1d Dnmt3a Tysnd1 Cept1 Zfp322a Lrrc8b Sec62 Epb41l5 Zfp770 Dusp22 Sh3tc2 Sec23a Kdm2a Impg2 Fam222b Rbm46 Fdx1 Hs6st3 Ppat Taf9
Marcks Fkbp4 KIAA0754 Mesp1 Krtap3-3 Sec61b Ntsr2 Amd1 Fyco1 Rufy3 C1ORF141 Cep120 Tmem63c Pof1b Rassf6 SLC9C2 Slc7a6 Pcdh18 Rnf125 Prkd3 Lrch1 Dph2 ATP5J2-PTCD1 Setd3 Htr5a Kcnq1
Spice1 C1galt1 ARL17A Ddx52 Hipk2 Abhd13 Runx1t1 Dnajc27 Jak1 Nek4 Agfg2 Zmym2 Trmt11 Pcdhb16 Rasgrp1 Gpatch8 Gk5 Zkscan8 Fam110b Kif3b SSX2B Inpp5f Fsip1 Abcc9 Ndufa10
Arhgef7 Ulk2 Rsbn1 Smim15 Mtmr7 C5ORF51 Zfp488 Elavl1 Prpf38a Dclre1a Col4a4 Ripply3 Cd40 Nckap1 Smarcc2 Ppm1d Ipmk Tsc22d3 Ca5b Ccbe1 Cyb5b Crebl2 Tmem125 Sft2d3 Nkx2-5
Rrp15 Nfya Slc7a11 Vps36 Tbx21 Flt3 Srrm4 Lrrc59 Zfp182 Lnx1 Pla2g4c Tes Dennd1b Stxbp4 Trim33 Git2 Stxbp5 Map6d1 Nsd2 Tbcc Stc1 Thrb ZNF587 Maea Mc1r
Nwd2 TMEM155 Zswim7 SERPINB1 Stk17b Sp8 Btn2a2 Bri3bp Dusp8 C9orf72 Esyt2 Dcx St8sia4 Agfg1 Prrx1 Ppfibp1 Rbm41 Pum2 Efr3a Hhat Cnep1r1 Hdx Nde1 Map3k13 Lamp2
Spred1 Grem2 Plekhm3 Creb3l2 Fam124a Dcun1d5 Itpr2 Synpo2 Cyria Pex13 Mecom Bdh2 Cdc73 Vipr1 Ddx6 Agps Atg4c Amot Nrarp Pgap2 Zpbp2 Prkn Gucy1b1 Coq7 Rad54b
Myh10 Chd4 Eml1 Spesp1 Suz12 Arhgap15 Klhdc10 Reps2 Zfp37 Dsg1a Gpatch2 Bcl2l15 SERPINA1 Pla2g7 Nmt1 Evi2a Tmem109 Med12l Brwd1 Smcp Rps6ka6 Stum ANGPTL5 Atad2 Epb41
Cnot4 Abl2 Proser1 Fam199x Kbtbd8 Tspyl1 Wdr48 Rimklb Bmp3 Slc26a7 Hsp90aa1 Lin54 Tigd2 Ptpn1 Vav3 Cask Taf1 Ipo9 Zscan21 C9ORF47 Mgam Unkl Ssr1 Akap5 Jmy
Naa15 Uts2b Usp40 CBWD6 Adgra2 Syt9 C15ORF56 Hdac9 Map3k2 Snx29 Trim32 C6 C5ORF58 Arrb1 C7ORF73 Calb1 Ints6 Tmem182 Sh3rf3 Card6 Fbxo41 Rad21 Dido1 Plcl1 Cdk12
Slc34a2 Mmrn1 Mbnl3 Dclk1 Myo3b Mpp7 Pik3r6 Vamp4 Ubxn7 Pmpcb Rcor1 Fzd5 Rnls Fubp1 Spats2 Ccdc112 Mdga2 Pde4dip Gcnt4 Trim67 Ypel2 ZNF831 Entpd5 ZNF839 Fxn
Slc30a7 Nufip2 Cmtm4 Prrc2b Pitpna Bbof1 Usp47 Cers6 CLLU1 Dok4 Slc24a2 Jazf1 Nhlrc3 Atp1b1 Trpm6 Cep85l Fam120a Nfia Mycbp2 Pls3 Adamts6 Hipk1 Heyl Mvb12b Cpeb2
ZNF324 Rnf11 Lclat1 C1qtnf6 Tmx3 Acap2 Fcho2 Asap1 Zscan26 Apip Dnajc5 Frmd6 Bpnt2 Tyw2 Ntng1 Zic1 Tmprss13 Atp8b1 Aff1 Zfp641 Grsf1 Aak1 Eif2s1 Ppp2r5d F2r
Fras1 Leprot Fut9 Ankrd44 Tbl2 Ube2j1 Mex3b Gbp2 Zswim5 Ube2k Itch Tenm1 Ccnd2 Pdik1l Lysmd2 Pdyn Erbb3 C5ORF24 Klhl9 Enah Clec12b Kank4 Hey1 Nr2c2 Sybu
Slc2a12 CLCA4 C5ORF63 Calml4 Cpsf2 Mettl9 Tubgcp5 Ptar1 Il12b Iyd Samd4 Gpr82 Abhd14b Habp4 Slu7 Prkar2b Tgfbr1 Ucn2 Mtus2 Zmat3 Rmdn1 Mef2c Nxf1 Cd36 Ank2
C8ORF59 Fcgr4 Gata3 Adipor2 Pcdh11x Cep78 Tpp1 Exosc1 Adgrl4 Ctdsp1 Piezo2 Ivns1abp Psip1 Thap2 Neurod4 Cenpc1 Eea1 Pirt Scel ZNF552 Fcmr Marchf7 Zfp518b Ctr9 Mlh3
Foxn3 Oprk1 Runx3 Lpar4 Rab3b Kctd2 Lrrc20 Rdx Cenpn ZNF558 Cetn1 Lair1 Foxp1 Bbx Ppp2r1b Arhgap5 Ammecr1l Isl1 Dok6 Adgrg6 Nphp1 Dram1 Otud6b Mbtps2 Pcdha9
Stim2 Cxcl9 Agtrap Sntb2 Nudt21 Zdhhc9 Slc6a12 Rap2a Nox4 Mcl1 Rnf128 Atm Rnase11 Lamc2 Gabrb2 Cnksr2 Glrb Agtr2 Syt4 Ksr2 Dmxl1 Xiap Ipo5 Scrib Glis2
Tent5a Pcdhb9 Slc8a1 Pex12 Ube2z Dtna Rgmb Bace1 N4bp3 Pou4f2 Zfand1 Srsf10 Snap23 Gigyf2 Jade2 Mlec Tpr Srp54a Dyrk2 Bag4 Lrrtm4 KIAA0408 Rbms2 Plekha1 Dpy19l4
Dpf3 Wdr20 Ppl Klhl24 Mbnl2 Necap2 ZNF606 Slc26a2 Elovl7 Klf11 Kpna1 Usp45 Gas2l1 Tm9sf3 Cd226 Ahcy Eif4e3 Plekhs1 Kcna1 Lpp Ppp6r3 Chl1 Rab10 Napb Tmem183a
Bean1 Cnih1 Rnf14 Dhrs13 Rdh11 Ccl22 Slc30a2 Kcnh8 Snn Sike1 Ikzf2 Rag2 Cdh6 Trim25 Clip4 C6ORF120 Mr1 Cep170 Rffl Ensa Pctp Rab2b Senp1 Lca5 Ifit2
Upf2 Tnfaip8 Map9

Gene list: mmu-miR-34b-3p
